Organism: Drosophila melanogaster
Source: Gene Ontology annotations
Aspect: molecular function
Evidence codes: ISS sequence or structural similarity

Genes annotated directly (2):
- DJ-1alpha (DJ-1alpha): enables, ISS
- dj-1beta (dj-1beta): enables, ISS

GO term: protein deglycase activity
Catalysis of the removal of a sugar or dicarbonyl from a glycated L-arginine, L-lysine or L-cysteine residue within proteins that have been attacked and modified by glyoxal or 2-oxopropanal.
Identifier: GO:0036524
Synonyms: glyoxylase III
Parent terms: is a hydrolase activity, acting on carbon-nitrogen (but not peptide) bonds, in linear amides; is a catalytic activity, acting on a protein
